Organism: Homo sapiens
Source: Human Phenotype Ontology gene annotations
Further genes annotated only to more specific terms: 413

Genes with this phenotype in their diseases (2):
- LMNA (lamin A/C): Hutchinson-Gilford progeria syndrome (ORPHA:740, frequent)
- ZMPSTE24 (zinc metallopeptidase STE24): Hutchinson-Gilford progeria syndrome (ORPHA:740, frequent)

Phenotype: Abnormal nasal tip morphology
An abnormality of the nasal tip.
Identifier: HP:0000436
Synonyms: Abnormality of the nasal tip; Abnormality of tip of nose
Parent terms: is a Abnormal external nose morphology
Child terms with annotated genes: Bulbous nose (226); Depressed nasal tip (29); Triangular nasal tip (2); Broad nasal tip (172); Bifid nasal tip (20); Prominent nasal tip (36); Hypoplastic nasal tip (4); Deviated nasal tip (1); Narrow nasal tip (3); Overhanging nasal tip (7)
